Organism: Homo sapiens
Source: Harmonizome dataset TargetScan Predicted Conserved microRNA Targets
Set type: microRNA
Association: target gene-microRNA associations predicted using conserved miRNA seed sequences
Measurement: association by computational motif search

Genes (1180):
CHMP1B, TMEM165, SLC25A37, NR6A1, CBX4, ITSN1, RPS6KB1, HOXD1, APOO, IPO8, AFG3L2, PPIP5K2, MED8, FLT1, PALS1, ETV6, ZFP82, HSP90B1, MUC22, NUDT12, YLPM1, YTHDC2, ATM, C2orf69, PROX1,
RALGAPB, TNFRSF11B, RLF, NKAIN2, MARK1, HMBS, BLOC1S6, IPMK, TRAK1, VHL, DNAJC13, FHDC1, CNKSR3, KLHL2, PRDM4, NEK7, ZFP62, CDON, HEMGN, ST8SIA4, ZNF568, TXNDC15, ZFP36L1, ZFP36L2, ZNF699,
POLQ, BHLHE40, PRTG, GPR137C, CPNE2, SIK3, LYRM1, SRSF7, KLF15, E2F5, SLC4A10, ZNF571, IL2, GSE1, NLN, PDCD6IP, SYNPR, OTUD4, ADARB1, TMEM131, BRWD1, TNF, ZNF136, BAG4, AP1S3,
OTOGL, NPEPPS, KLHL29, TRIM71, DNAJA4, MYO1E, LMBRD2, KMT2A, PNISR, SPRY4, PPARA, RBBP7, HCN1, S1PR1, PI4K2B, CLVS1, SEMA4G, TBC1D24, PHACTR4, RAB27B, NCOA2, ZNF781, LRRC32, KANK1, CBFA2T3,
ACAP2, CLASP1, ZNF562, GAD2, RNF34, TBC1D4, ABI3BP, TNS1, PARM1, ADAMTSL1, CBLB, PAX9, OSBPL3, TMF1, SERPINE1, TOM1L1, TENT4B, LRBA, ESM1, HOXC8, SIN3B, PRKCD, C2CD5, ZNF527, CAMKK1,
ADCY1, SLA, TRIM2, CDYL, ZFP14, CBX7, KIAA1549L, BRD1, SAMHD1, ACVR2B, EXOSC3, CCNK, TXNDC12, FAM3C, ZNF800, CPT1A, EPC2, ZBTB43, ADAMTS5, FGD4, ZNF780A, EIF4A2, FIGN, INO80D, SH2B3,
USP42, LNPK, UNC5A, SIPA1L2, PLCL2, TIMP3, TMEM87B, TOGARAM1, MPP7, BMP3, CCL8, PPFIA1, DHX57, ARHGEF3, FNBP4, MIER3, BAZ2B, CAPRIN1, GPSM1, METAP1, ANO1, SLC2A3, RNF144B, BEND3, HOXA11,
MIDEAS, TADA2B, GRK2, RAD21, USP33, PUM1, PPP1R12B, SLC35E1, EN2, SEC24C, MCC, TGFBRAP1, COL16A1, TTC39B, JAZF1, CAPRIN2, DDX3X, USP47, HEY2, EPB41L3, KCNA1, SSX2IP, RNF125, FHIP1B, PAWR,
PHLDA1, BAIAP2, PITPNB, RORA, SLC7A2, KCNH1, GRM5, NOVA1, GCC2, RFTN2, LCLAT1, RNF13, CCNT2, RNMT, MTMR10, PHTF2, BTBD3, TRNP1, HOXA1, KATNBL1, PDXDC1, KLF6, LIN28A, IGSF11, IGF2BP2,
ZNF563, NWD2, DERL1, LGALSL, TNS3, TGFBR1, TSC22D2, SLC16A6, UBP1, GSKIP, LOX, MVB12B, TBC1D1, EVI2A, LIF, NPTXR, HS6ST1, TCERG1, SYNC, ZMYND11, SLC7A6OS, CTDSPL, MAP2K1, ZFAND6, CDC73,
SPECC1L, SIRT1, MECP2, ING5, TBL1XR1, ADGRB3, CNOT1, ACSL1, C3orf62, BCL2L11, DORIP1, SCD, MKRN1, HS3ST3A1, PTPN9, ADAMTS18, STC2, RSPO2, PLEKHJ1, LMO3, CD4, ZNF594, ZNF439, CLIP1, MED26,
MTF2, SUDS3, FAM13B, DDIT4, ZDHHC3, TMEM94, EED, CYP26B1, ANKRD33B, ABTB2, TMEM64, FBXO34, TBPL1, CDH8, PPP1R3B, DCAF16, GPD2, PBX3, RASSF1, TRARG1, LMO1, TCF7L2, SLC26A4, WDR82, SOCS4,
GATA6, ITGA3, RBM26, SCN9A, PDAP1, IL1A, USF3, UBE3C, SOWAHA, ZNF654, SLITRK1, SLC19A2, CDC14B, SMCO1, LEMD3, ZNF345, PPP2R3A, G3BP2, MBLAC2, KALRN, RLIG1, ENPP1, AKAP7, PKNOX2, ZIC3,
CREBRF, DIP2B, CLMN, GRB10, RNF145, ANKRD44, AFTPH, MTURN, GPD1L, CD69, MFSD6, OSBPL8, PKP2, SLC26A9, CCNG1, CNTN4, SRPK2, USP9Y, ADARB2, DCLK1, PLAU, AKIRIN1, WDR20, UBE2B, C6orf62,
DEPTOR, SLC18B1, PDPK1, CDC42BPA, GOT2, ZIC2, TGIF2, LPCAT1, PTGR2, POM121, MAMDC2, ARNT2, RECK, PDGFRA, DNAJC21, CCNJ, PIK3C2A, CARD11, KCNH8, MB21D2, LARP4, SPP1, SFMBT1, MBTPS2, BIRC6,
GABRA1, ZNF814, POM121C, HECA, AAK1, ELAVL4, CUL5, TNPO1, MOSPD1, PLEKHA3, LRRN1, FBXO41, XIAP, PDE5A, HMGB2, XPO7, MAGOHB, RPS6KA3, ACVR1C, ATP11C, PPP3R1, YWHAG, INO80, RAP1B, ANKRD13C,
SLC66A2, ATP1B1, MADD, E2F7, DNAJC3, FHIP1A, CDKL2, PCSK1, ABI1, PAM, RABGEF1, KRAS, GPBP1, SMAD7, APBA1, INPP5E, TUSC3, ARSJ, CNTNAP2, ZNF780B, ARL5A, HCN2, CEP135, MIGA2, NR1D2,
ENTPD6, IQCJ-SCHIP1, SCHIP1, CSNK1G1, CRISPLD1, NFATC2IP, JCAD, GALNT16, PTBP2, BRAP, PBX1, PLEK, DMXL2, SLC12A5, TMEM196, DPY19L2, ADAM11, DOCK7, ZC3H6, NIPBL, RAB3IP, HAUS3, PGAP1, ZNF280D, SLF2,
SEMA3B, ATP2B1, ZNF449, KCNA4, NAALADL2, SPIRE1, WDFY3, MME, GREM1, MEST, TXK, DPYSL2, DOCK4, ATXN7, RASSF10, ZNF468, LRP12, CALCR, PRKCE, PHACTR2, CAMTA2, PALM2AKAP2, VAX1, NEURL1B, IPPK,
WHAMM, GID4, DENND5B, MEF2A, MYBL1, MTMR9, FOXK1, RNF182, CARM1, SLC25A4, SLC7A11, CALM1, CTTNBP2NL, KCNMA1, GLIS3, IRS2, ARHGEF7, RYR3, GOLGA1, TBC1D9, PRRC2C, CBLL1, RBM25, ARL1, MAPK1,
NIPAL4, TMEM132D, DAZAP2, UBR2, ATP2A2, SUSD6, STC1, KMT2C, LCORL, PCDHB6, SRSF5, EIF2AK1, ZSWIM1, CDS2, CCN1, THBS4, C1GALT1, NOTCH2, CA5B, FAM135A, ZNF33B, ZNF704, MBOAT2, PAFAH1B1, IQSEC2,
SECISBP2, MLF1, TNFAIP1, KREMEN1, ATP2B3, MKLN1, MEGF10, BCLAF1, PABIR2, KLHL42, STK10, NFAT5, PRIMA1, RALA, DYRK2, GALK2, ATMIN, CLCC1, NOL8, KPNB1, ECT2L, RAB11A, ERI1, COMMD6, TAF9B,
DUSP5, PHOX2B, RIN2, HS6ST3, EPHA5, TMEM178B, MAPT, FBXO45, KIF3B, CDH13, MAP3K10, B4GALT1, NSG1, SLC10A7, HEPHL1, ZBTB34, WSB1, RALGAPA2, SOX6, AKAP6, TMEM9B, CREBZF, SEMA3C, ILF3, SLC38A2,
TMEM132B, MBOAT1, PIAS3, ZFP30, EN1, RASSF8, CHD9, BACH2, ETNK1, HEXIM1, ADO, PRKN, GLS, LIN28B, TMEM47, CAMK2G, CSNK1G3, YTHDF2, LBR, PACS2, CD163, ZCCHC3, SETX, TOR1AIP2, ANAPC16,
KCNQ5, MYCBP2, CECR2, ACAN, ATP8A1, DCBLD2, GAS7, TOX, METAP2, PEAK1, RP2, MNX1, GRM1, C6orf89, FBXL17, DUSP10, ZNF200, LRRC8D, CCDC92, PAPOLG, AP1AR, UBN2, KBTBD7, ZNF83, TNP1,
TUBB, FOXP1, GRM7, FNDC3A, ZBTB33, AFAP1, FAM171A1, ATP2B2, SFRP4, SFR1, SF1, TBCEL, TMX3, RNF41, CNR1, SEL1L, NPTN, EMX2, KLHL3, GNG2, TRPM3, PRDM1, TMEM71, WNK1, TENT5C,
PTPRE, BMPR2, NUCKS1, PCDHAC2, PCDHAC1, PCDHA10, PCDHA11, PCDHA12, PCDHA13, TMCC1, MAP3K2, QKI, PCDHA2, PCDHA3, PCDHA1, PCDHA6, PCDHA7, PCDHA4, PCDHA5, PCDHA8, PCDHA9, CDX2, SLC9A6, SEPTIN11, POC1B-GALNT4,
DEK, RORB, SNN, GALNT4, NAB1, AHNAK, ZZZ3, USP15, PIK3R3, SIX2, MIP, HSPA5, CHIC1, EPHA4, EGR2, LMTK2, ACVR2A, PRKG1, GDPD1, DLG2, CBFA2T2, DNAJB1, GRIK2, NRXN1, LGI2,
YY1, PJA2, PRICKLE2, EMSY, ANXA11, RUNX1, DIP2C, ADCY9, COPS2, EPS15, CREB1, GRIA2, TMEM151B, RAD23B, DNAJC5, THBS2, STIM2, KLF3, TRRAP, BLTP3A, HYOU1, SPAG9, CAMSAP2, ATXN3, RCOR1,
XRN1, CD2AP, FOS, TSGA10, TBL1X, CNOT2, DDX3Y, FKBP1A, CALR, TRAK2, SS18L1, UBE2W, RPS6KC1, MEX3B, MINAR1, SRGAP1, MAP1B, ZNF655, ZFHX4, ANP32A, ATP8B1, PLPP3, STAU1, ZDHHC7, NCALD,
PTEN, ELAVL2, MTMR12, ITGA6, JARID2, CAMSAP1, SHOC2, GOLM2, AGO4, WSB2, SLC6A2, SEPTIN3, ARID2, PODXL, IMPG2, CCP110, H3-3B, RAB3IL1, YWHAZ, TANC2, PAK5, CUL3, NLK, AP1G1, GRID1,
UBE2J1, ZNF652, USP6NL, TM9SF4, KPNA4, PDE10A, HOXB8, GNAO1, PLAG1, TTC39A, ZNF664, ADM, GPCPD1, APLP2, USP8, VCAN, CPEB4, FAM234B, CHD1, CYLD, GDI1, RBAK, NMT2, GLCCI1, ARF3,
JADE2, ERF, ITGB8, TEAD1, IGF2BP3, PNRC2, YTHDC1, SIX4, SRF, APH1B, LRRK2, KLHL5, RAI1, ADAMTS19, SMCO4, NBEA, MBNL1, PANK3, DLGAP2, OGT, MOGS, C8orf44-SGK3, AGFG1, ERLIN2, SGK3,
BAZ2A, ANKFY1, ZFAND5, SOX5, MBNL2, PLPPR4, SRGAP2, MAP1A, YWHAB, ZKSCAN1, DMTN, CDC27, MTCL1, PKNOX1, GIGYF1, SEZ6L, FBXO11, LMX1A, MAB21L2, TM9SF3, MTX3, USP13, CUL4A, ST8SIA3, CNKSR2,
NMT1, GAL3ST3, INPP5A, KCNK10, ROBO2, PAK4, TAB3, SAMD4A, BCL9, RAPGEF2, SOS1, EGR1, ELN, NAP1L5, TARDBP, MINK1, ZNF697, SENP1, PHKA1, PDIK1L, MCUR1, ACER3, KRABD4, CHMP3, GNB4,
MAP3K3, RNF103-CHMP3, ATG7, MOSPD2, EEIG1, PPP6C, TRERF1, TTBK1, FUZ, TBC1D2B, DDX5, SLC25A25, TGFBR2, RNF43, SACM1L, CCDC117, CDK8, PPM1B, SAMD12, RBM22, RAN, TBC1D14, LHFPL3, LRRFIP1, TAFA2,
SLIT1, AFF1, RNF8, CCDC85A, SAMTOR, PEG3, CHD7, EPB41, SHC3, CSRNP3, FAM222B, MAEA, MED12L, RNF2, ADAMTS1, ZBTB4, L1CAM, SOCS3, LRP4, PSAP, GRK3, SELENOI, BMF, POLA1, ATG2B,
PPP2R5E, WSCD2, DPP6, GCNT2, FMR1, ARHGEF37, SLAIN2, KCNJ10, PCGF2, SGTB, NR3C1, PICALM, CLUH, TLL1, CPD, AK3, ETS1, ZNF292, LNX2, RASL10B, GAPVD1, PGRMC2, MCL1, SLC35F1, LIMS1,
IPO5, MYNN, MAP3K9, ATP8B2, BICDL1, NDRG2, NKX3-2, SLC9A8, LTN1, SMAD2, KIAA1549, EPN2, ARRDC3, GPR26, EML1, CREBL2, RANBP3, UNKL, NRP1, ZCCHC14, UBL3, PDCD4, FAM120C, NR4A3, CRIM1,
NOL4, SEMA4C, SYT3, FRYL, ARL3, CCDC184, NUS1, PROSER1, TRPM7, ATF7, ARF6, HS2ST1, RGMA, VGLL4, ONECUT2, MMP14, EYA3, CYRIA, NMNAT2, MSI1, NAA15, ZNF236, MEGF9, PAG1, GRIK3,
LYPLA2, GFPT1, PKDCC, RMND5A, FBXO33, KITLG, HLF, EDAR, YTHDF3, NUFIP2, PAFAH1B2, YOD1, ENAH, NSD2, DCP2, PHF2, ENOX2, KPNA1, STRN, LAMC1, TAOK1, TRANK1, FAR1, RBM47, ELAPOR2,
SPTY2D1, CEBPA, EPB41L4B, VANGL1, ZNF470, BPTF, TLK2, FGFR3, ATXN1, SASH1, ASIC1, DIP2A, USP9X, HAND2, MAPK1IP1L, MARCKS, QSER1, IGDCC3, HIC2, MYH10, TRIM3, CBX5, FIGNL2, MSL2, ARFGEF3,
CTNND1, LUZP1, DCP1A, ZNF618, NEO1, WDR37, PI4K2A, DNAL1, RIMKLB, NEXMIF, MBD2, ESR1, UNC80, OTULIN, SLITRK4, CTIF, FAM216B, LCOR, SERTAD2, HAPLN1, DGCR2, CCDC6, HECW2, LPP, MYCBP,
GLI2, PPP1CB, NFIB, MKNK2, FRS2, MAP4K4, GABRA4, MOB3B, BCL2, KCMF1, SH3GLB1, RAB8B, BCR, ZEB2, SEMA4F, RAB3GAP2, MGA, DTNA, RPS6KA6, KCTD10, KCNN3, HIPK2, OTUB2, CACNA2D2, HYCC2,
CCDC141, ZBTB21, RALBP1, ERG, ANKRD50, ERMN, CELSR3, MID2, RIMKLA, PURB, COL5A1, RRP15, BNC2, LPCAT2, THRB, LRP6, MTPN, TMEM135, RASAL2, PHIP, LIMCH1, SLC25A53, RTKN2, PHLPP2, SLC7A1,
CXADR, PTBP3, NUDT21, TGFBR3, ZNF280B, EGR3, LIN7C, LPGAT1, RASSF2, NR2C2, RAB11FIP2, MEX3A, PAN3, YIPF6, TRDMT1, TULP4, KIF1C, PPP1R2, SHE, TUB, PHC3, GATC, PGR, GXYLT1, RLIM,
SRCIN1, TMED5, ANKRD12, PTGR3, SBNO1, RNF169, ATP11A, PLCXD3, POU2F1, NAA50, RUBCN, KDM5A, TNRC6B, SLC25A36, ANK1, MFAP3L, HTT, NEGR1, PIP4K2B, KIF1B, CASP10, ZNF81, SCAI, ZBTB41, ABL2,
CNOT6L, TMEM127, CPSF6, PRLR, MTF1

Gene list: hsa-miR-181c
Link: http://www.targetscan.org/cgi-bin/targetscan/vert_70/targetscan.cgi?mirg=hsa-miR-181c
